Organism: Homo sapiens
Source: DSigDB
Evidence: ChEMBL activity

Targets (1):
- EHMT2 (euchromatic histone lysine methyltransferase 2): Potency 39810.7 nM

Compound: Betaine hydrochloride
